GO term: hyphal septin ring
Species: Candida tropicalis MYA-3404
Database: Gene Ontology annotations
Description: A tight ring-shaped structure that forms in the division plane within hyphae of filamentous fungi at sites where a septum will form; composed of septins as well as septin-associated proteins.
Identifier: GO:0032168
Parent terms: is a septin ring
Aspect: cellular component
Evidence codes: IEA electronic annotation

Genes annotated directly (2):
- CDC11 (septin): located in, IEA
- NAP1 (histone chaperone): located in, IEA
